Organism: Homo sapiens
Source: DSigDB
Evidence: PubChem bioassay activity

Targets (1):
- VDR (vitamin D receptor): Potency 3.9811 uM

Compound: gliotoxin
